GO term: superoxide dismutase copper chaperone activity
Species: Schizosaccharomyces pombe
Database: Gene Ontology annotations
Description: A copper chaperone activity that specifically delivers copper to the Cu-Zn superoxide dismutase, to activate superoxide dismutase activity.
Identifier: GO:0016532
Synonyms: superoxide dismutase copper carrier activity
Parent terms: is a copper chaperone activity
Aspect: molecular function
Evidence codes: IDA direct assay

Genes annotated directly (1):
- ccs1 (superoxide dismutase Cu chaperone Ccs1): enables, IDA (has input sod1) PMID:15107426
